Organism: Homo sapiens
Source: Probes & Drugs

Targets (4):
- EED (embryonic ectoderm development): biochemical pActivity 6.21
- EZH2 (enhancer of zeste 2 polycomb repressive complex 2 subunit): biochemical pActivity 6.52
- SUZ12 (SUZ12 polycomb repressive complex 2 subunit): degrader; cellular pActivity 6.23
- VHL (von Hippel-Lindau tumor suppressor): biochemical pActivity 6.21

Compound: UNC6852
